Organism: Schizosaccharomyces pombe
Source: Gene Ontology annotations
Aspect: molecular function
Evidence codes: IBA biological aspect of ancestor; IEA electronic annotation; ISS sequence or structural similarity

Genes annotated directly (2):
- wrs1: enables, IEA; IBA
- msw1: enables, IEA; ISS; IBA

GO term: tryptophan-tRNA ligase activity
Catalysis of the reaction: ATP + L-tryptophan + tRNA(Trp) = AMP + diphosphate + L-tryptophanyl-tRNA(Trp).
Identifier: GO:0004830
Synonyms: tryptophanyl-tRNA synthetase activity
Parent terms: is a aminoacyl-tRNA ligase activity
